Organism: Homo sapiens
Source: ChEA3 tissue library, upper GI
Content: genes co-expressed with the factor in samples of this tissue

Co-expressed genes (300):
RP11-618I10.1, TMEM270, RAB6C, RP11-467I20.3, AMDHD1, EEF1A1P22, SHLD3, TM4SF18, PRKAR2B, ATP8A2P3, RNF25, ST6GALNAC5, MTERF2, TSG101, RP11-10F11.4, AC104306.1, ZNF620, LRRC75B, AFG1L, RPL37P6, ZNF423, POLRMT, CYP27A1, FAAP20, ZC3H3,
RP11-889L3.1, ITGAE, RTL6, RP4-800G7.1, GPR137B, ATXN2, AFAP1L1, NDUFB10, ELP5, ARNT, GNAL, MTFR1, H4C12, KIRREL3, EIF2S2P4, MDS2, GRM7, AMACR, NUDCD2, TRPM1, RP11-36C20.1, RPS7P10, MTCO1P22, CETN2, LY9,
MTND2P12, AR, MRFAP1L1, RP11-475C16.1, TIMM21, ATP5F1EP2, CACNA1G, POLR2F, RGMB, ARHGAP9, WHR1, RFX4, TPP2, BANP, PDK3, LIPT1, LUC7L2, PEX11B, RAB3GAP2, ANKRD35, RPL5P17, KCTD7, AP2S1, SNTG1, CIMIP2B,
EP400P1, SNRNP25, VSX1, CLPP, EARS2, GZF1, KLHL21, EFCC1, TOX, RP11-213G2.3, LRRC23, RPS27P29, DPP3, MAGOHB, MCEE, SSR3, TBCEL, PDCD10, CD302, DCPH1, RP11-192H23.4, DESI2, ANKRD34A, RASA4B, COPS4,
EIF4E3, LONP2, MMGT1, EPC2, LURAP1L, ATR, AL161905.1, AACS, SNX1, PLPPR1, HSPA12B, EAPP, CSNK1D, BCORL1, ALDH3A2, AKR1B15, BBS4, SIRPB1, HAS2, DPY19L1, NDUFS8, SUGP2, BCKDHB, REPIN1, GAR1,
YLPM1, NMUR1, EIF5AL1, RIMKLB, DHX32, PILRB, RBMS1, AC090602.2, RPL10AP6, URGCP, DLL1, MEGF8, HOXA2, NSF, NUMB, ATRNL1, HPS3, TRAPPC6A, VIPR2, ABITRAM, EMC3, FAM86DP, COA1, SYDE1, KLK2,
RALYL, MNAT1, NIPSNAP3A, MRPL27, GAREM2, LRRC42, ZNF875, MEAK7, CREB1, PARP2, BCOR, ADTRP, APOL4, IPPK, TIPIN, SEC61G, TSSC2, RP11-43P5.1, CFAP107, DENND2B, HAUS1, MIR9-1HG, SLC19A3, ZNF143, TUT7,
RPL26P19, PARP12, ARMC8, EIF6, RP11-20O24.4, RP11-402K9.1, TXNDC11, PIMREG, ROCK2, PRELID1, IFT46, CCDC174, HSD17B4, PCDHGA5, ZNF362, CLOCK, TLN2, PLIN3, CNBP, IPCEF1, DPY19L2P3, UPB1, CCDC68, ING3, PRSS36,
GLI2, RP11-170L3.5, LL0YNC03-29C1.1, CAVIN2, AC092162.2, GOT2P5, RBCK1, RP11-646E18.3, RP11-456J20.2, OR4A1P, TRAJ45, CTD-2230M5.3, CACNA2D2, CTC-327F10.1, DPPA5P2, AC016991.1, RP11-744J10.2, RP11-52M17.1, RP4-639J15.2, ATP5F1D, PRELID3BP4, AC005042.3, CRIP1P3, MTHFD2P5, RP11-501H19.2,
ISCA1P3, OR1L1, RP11-111F5.1, RP11-476J6.1, WBP1LP11, RP11-221H10.1, GU182351.6, RP11-521D12.4, RP11-629O19.1, RP11-54J7.2, IGKV2D-26, AC007967.3, MRPS36P2, GLI3, AC104306.4, DEFB108E, OR1E2, WBP1LP4, RPS27P1, TMT1AP1, PGAM5P1, GEMIN8P2, TRBV6-8, RP4-630J13.1, RP11-12D5.3,
RP11-12D5.4, WBP1LP10, IGHVIII-82, AC009237.16, FTSJ3, NIPA2P5, CTC-507E12.1, RP11-499O7.4, MTND4LP31, RP11-1217F2.21, OR2AM1P, RP11-633G11.1, RP11-19P22.7, CTB-95B16.1, SCP2D1, GU182343.7, HPRT1P3, RP4-630C24.1, RP11-366M4.19, RP11-432L12.1, USP12PY, TRAJ48, ENSAP3, RP11-383G10.1, BCAS2P3,
SIGLEC31P, AC009238.8, RP11-67H24.1, RP11-215C7.3, CCNJP1, PRELID3BP6, LL0XNC01-138C3.2, CEACAMP4, PRYP1, AC006499.2, RP13-379L11.3, CYCSP32, FXNP1, RP11-272J7.6, OFD1P8Y, RP3-378P9.2, GCNT1P5, ARF1P3, RP11-539D10.1, MTND4P22, CST4, RP5-1170D6.1, RP11-147B8.1, TRAJ52, RP11-356O22.4

Transcription factor: MTF1 (metal regulatory transcription factor 1)
